Organism: Homo sapiens
Source: DISEASES (Jensen lab), knowledge channel; confidence from 1 to 5

Genes annotated directly: confidence 5, MedlinePlus (8):
FRMD7 KIF21A TUBB3 CHN1 MAFB TUBB2B PHOX2A OPA3

Genes annotated directly: confidence 4, UniProtKB-KW (9):
- DNAJC30 (DnaJ heat shock protein family (Hsp40) member C30)
- MT-ATP6 (mitochondrially encoded ATP synthase 6)
- MT-CO1 (mitochondrially encoded cytochrome c oxidase I)
- MT-CO3 (mitochondrially encoded cytochrome c oxidase III)
- MT-CYB (mitochondrially encoded cytochrome b)
- MT-ND2 (mitochondrially encoded NADH dehydrogenase 2)
- MT-ND5 (mitochondrially encoded NADH dehydrogenase 5)
- NDUFS2 (NADH:ubiquinone oxidoreductase core subunit S2)
- PRICKLE3 (prickle planar cell polarity protein 3)

Genes annotated directly: confidence 5, MedlinePlus | confidence 4, UniProtKB-KW (4):
- MT-ND1 (mitochondrially encoded NADH dehydrogenase 1)
- MT-ND4 (mitochondrially encoded NADH dehydrogenase 4)
- MT-ND4L (mitochondrially encoded NADH 4L dehydrogenase)
- MT-ND6 (mitochondrially encoded NADH dehydrogenase 6)

Further genes annotated to more specific terms (34):
MT-TL1 DNA2 OPA1 SELENON RRM1 SACS TIMM8A CISD2 POLG RNASEH1 TK2 IQCB1 NF2 SDCCAG8 SLC25A4 AFG3L2 SPG7 NPHP1 RYR1 TYMP MT-TI DGUOK TWNK MGME1 MAPT
WFS1 TOP3A WDR19 SLC9A6 FOXL2 POLG2 NPHP4 CEP290 RRM2B

Term: cranial nerve disease
A neuropathy that is located in one of the twelve cranial nerves.
Identifier: DOID:5656
Synonyms: cranial nerve diseases; cranial nerve disorder; cranial nerve disorders; Cranial Neuropathies; Cranial Neuropathy; disorder of cranial nerve
Parent terms: is a neuropathy
Child terms with annotated genes: vestibulocochlear nerve disease (1); ocular motility disease (30); optic nerve disease (24)
